Organism: Rattus norvegicus
Source: Alliance of Genome Resources disease annotations
Evidence codes: IEA electronic annotation

Associated genes (1):
- Vps37a (VPS37A subunit of ESCRT-I): implicated via orthology, IEA based on VPS37A (Hsa)

Disease: hereditary spastic paraplegia 53
A hereditary spastic paraplegia that has material basis in mutation in the VPS37A gene on chromosome 8p22.
Identifier: DOID:0110805
Synonyms: autosomal recessive spastic paraplegia 53; autosomal recessive spastic paraplegia type 53; SPG53
Parent terms: is a autosomal recessive disease; is a hereditary spastic paraplegia
